Dorsal column nuclei
Mus musculus (genes given as human orthologs), Harmonizome dataset Allen Brain Atlas Adult Mouse Brain Tissue Gene Expression Profiles

Set type: tissue
Association: gene-tissue associations by differential expression of gene across tissues
Measurement: gene expression by in situ hybridization

High expression (493):
DLL4, ASB12, NRL, UQCC6, CHRNB1, TAS2R46, ZNF827, ZIC3, MGRN1, IGSF23, LSP1, STAB2, PABPC4L, MICAL2, TRIM72, ATG14, TCIRG1, FYTTD1, ING1, HOXA5, SAT2, GLIPR2, TAF15, ABCA9, APOA5,
ACOT4, TAAR9, PSMF1, DYTN, GPBP1L1, ASAH1, PLEKHN1, PLEKHM2, ANGPTL6, MED30, TGFBR3, NUB1, SQSTM1, NYNRIN, MRPS6, MIER3, OLR1, FBXO7, CBY2, FOXO4, PRKAR1A, ITPR2, ADAM32, TSC1, CCDC43,
KLF1, NUP98, CDK10, CRISPLD2, ATG3, XPNPEP2, DMXL1, RNF215, CLN8, PIGB, POGLUT1, SPAG9, KCNJ1, CAMTA1, HPRT1, PAX7, CNDP2, NDRG2, RNF168, SLC22A17, MVB12B, TMEM252, SLC25A40, ARL4C, MSGN1,
PGP, CIMIP2B, COPS7A, SDR16C5, TYMS, ITPKB, HIF1A, GPX5, XPO5, ARHGEF10, URGCP, KLHDC2, BRCA1, USP31, SUMO3, CCR2, DNAJC9, INTS11, HELT, TBC1D4, LOC100129361, IL12RB1, BHMT2, LLGL1, ATP13A2,
NMRAL1, KIAA2013, LIN52, LRRC52, TMCO5A, GALNT12, GPER1, SH2D4A, CACNA2D4, TYW3, FOXD2, WDR70, LEMD3, BICDL1, GHR, MYBPC3, MYPOP, SMARCA2, IPMK, NUS1, SEC31B, CLEC1A, C1orf146, S1PR3, ATP6V0E2,
MISO1, GOT2, SUPT16H, LY6G6C, LASP1, DCUN1D5, PLIN2, HOXC5, PPP2R3C, KAT5, TLR5, LRRC3C, C16orf86, FAM163A, HOXB5, ANKRD60, PIGQ, SUCNR1, ARHGAP29, RUSF1, SNRPA1, KMT2A, PHF6, NICN1, DHX37,
SLC35G2, RGS10, OR51E1, PKD1L3, JAK3, THOC7, UBE2R2, MPHOSPH8, USP34, PIKFYVE, OLIG3, GPATCH11, PAX4, SLC34A2, ART5, HMMR, ARRB2, VRTN, HOXA2, VPS35L, CA5A, RMDN3, AIFM2, PAIP1, HOXB2,
IFT22, GEMIN5, SLCO1B3, XRN1, LRIT2, SLC6A16, BICD1, SMARCAL1, USP33, STX12, ARHGEF10L, UPF3A, TAS2R38, ACBD3, WIF1, IPO8, TMEM106A, TPD52L2, KCNA7, ACBD4, EBF3, SST, VCP, OTX2, POU3F2,
SLC8A3, HELB, LHFPL3, PGAP3, CYP4A22, FOXI2, LEPROT, CAPRIN2, HMX1, SELENOI, RABGAP1, GHRH, TSPO, NXF1, PHOX2A, F11, TRPV6, SIPA1L2, MFSD2B, ZSCAN5B, C2CD4A, CST7, MAVS, CALU, CHM,
RNF4, IRAK4, GFUS, P2RX2, SH2D1B, TMEM247, MFAP5, KCNJ11, UHMK1, UQCRFS1, PLEKHS1, MIS18BP1, TTC9, PRKAR2A, TTC27, MRPL22, ESF1, SLC39A6, CST3, KPNB1, WNT16, CCDC174, TAFA5, FARSB, DNMT3B,
CPN2, TBC1D5, SLC6A13, IGFBP3, CSDE1, GGN, SLC35A5, PAIP2, GORASP2, BRSK1, GPR75, OR51S1, ANKRD61, FZR1, C6orf118, ST8SIA4, FDX1, PIK3CB, DCHS1, EP300, ANKRD39, BATF2, TTC34, IL4R, PTRHD1,
XIAP, USPL1, CEP164, HAGHL, RAB5B, PROX2, DNTTIP2, URB2, BIVM, MED19, KCNA10, ASB2, RACK1, RAB28, VGF, MKRN3, MVD, SFMBT1, CDKN2A, IFT74, PGPEP1L, OAS3, WFIKKN1, ZNF704, DHDDS,
FASTKD2, TMEM202, ITGAX, EXOC6B, CORO6, SRXN1, MAN1B1, TNNT2, TMEM225, RIC8A, APC, CAPN7, AGR2, DYNLT2B, DNAJB14, MAP2K7, EIF3D, HOXC4, DESI2, KLB, CCDC42, NXT2, ZBTB7C, SPDYA, TMEM61,
DCUN1D4, ADAM7, FANCA, CDC42BPB, ATAD5, GAN, SLC23A3, SCGN, PSMB6, ADSS2, TMEM43, CAPN5, PSMD11, EMC8, RBPJL, FAAP20, ADAD2, PIP5KL1, RIC3, DEPDC5, DAO, NUDT18, BCAN, FGFR4, EHD4,
LAMA1, MARCHF10, UBA2, R3HDML, C12orf56, MRE11, OSBPL1A, TBX3, TUBB1, ZNF326, PAPSS1, MAP4K4, EMG1, TYW2, PIH1D1, HDHD2, SALL4, SPAG4, EIF3F, CFAP36, KDM5D, RASGRF1, ACAD9, TIMP4, MRPS7,
YLPM1, ODF1, DYNLT3, PRG3, LRRC34, STIP1, PIGX, A2M, USP5, FSAF1, C1orf52, STK36, NFATC2IP, MDP1, PAX1, PRSS57, SCFD1, GPR180, SMAD1, CHID1, SLC13A2, OAT, NOD1, FAM217A, MPP1,
OR4K1, ACSL3, KMT5A, LIG1, STRN3, LMOD3, FAM107B, PDCD1LG2, AP2A1, LRRC71, SH2D1A, DEFB116, NAXE, ARFGEF3, SLC25A39, SVOPL, MRPL10, CDC42EP4, HOXC6, TYSND1, SLC1A6, NSG2, WFDC8, TMEM192, DDX49,
KRT32, ATP9A, H3C8, BPNT2, CFDP1, AGAP1, ADAMTSL4, CDH1, GDF10, METTL3, LHX1, ZNF251, MARS1, UBN2, YWHAZ, RRM2B, GABRR2, G6PD, HDHD3, TNFSF14, ARF5, TLR8, RPUSD4, SYNGR4, IHH,
STK17B, TMEM69, BPIFA3, CDCP1, ODR4, CDH7, PBDC1, ARHGEF37, NDUFA8, APOOL, CRPPA, AMIGO1, PIGG, NAE1, PCSK7, FAR1, ALS2CL, BTNL9, ZNF846, DDX56, CTDP1, ARRB1, CISD3, RELA, KCNJ13,
DEXI, PLEKHG2, ATXN2, PIGK, MYBL1, FECH, APLN, SEC16B, SMIM23, LMNB1, IL21, EIF5B, JAG2, TXN, TTC4, POLDIP3, SMAD6, TMEM80

Low expression (486):
UBE2H, FERMT1, SNX11, RAB27A, REEP3, ABHD17C, SPP2, NCK2, ABHD16A, EXOSC7, CNOT10, TMBIM6, CENPM, FANCE, EMC3, ZFP42, KANSL1, CCN4, RMND1, TARS1, RAB24, MTMR10, WDR5, RPS15, METTL8,
CAAP1, SSR3, WFIKKN2, AMACR, LZIC, QPCT, COX7A2, TM9SF1, EEF1G, VMA22, CMSS1, RPAP2, PRR12, PECR, CCNG1, TEX13A, TENM4, ZNF644, ZSWIM1, SHMT1, RSU1, BCL2L2, FIS1, MRPL30, MRPL36,
CCDC77, SMPD4, DYNC1LI1, RNASEK, COG2, CCNB1, IGF2BP1, SNRNP70, ATP1B1, EFCAB5, UHRF1, EBP, MED27, GAST, GNPAT, COMT, ANXA13, KMT5C, FMO2, ECT2, SLC15A2, HEATR1, GTF2F2, HOOK2, LLGL2,
SFSWAP, PAPOLG, CHCHD5, SNRNP25, RNPEPL1, MCPH1, PADI6, TUBG2, UCP2, PLOD2, FBXO45, HRAS, MYPN, TRAFD1, TSPYL1, PAN3, CA4, TXNDC11, TLCD4, UGT1A3, CUL2, LPAR4, EPM2AIP1, PHF14, SAV1,
MISP, RIOK2, FMO1, TSPAN10, GIN1, POGLUT2, YME1L1, FBXW4, MTIF2, AKAP10, KCNK10, AUP1, YIPF4, NXT1, TMEM39B, SUCO, CINP, CNOT6L, HSD3B2, POC1A, NONO, CDC42EP2, NME7, RNF141, TBC1D13,
HYAL1, GPS1, MMADHC, PLSCR3, MND1, TGM4, RBM6, ESM1, UBE2A, RNF180, AGPAT5, SDHC, ATG13, IL36B, TIPIN, VTI1B, CSNK2A1, ZNF648, PRKRIP1, SSX2IP, VPS52, HSD17B4, MELTF, SLC16A9, SEC63,
ENOX1, MRPS16, PLSCR1, ANGEL2, PUM1, KATNAL1, MTERF1, TMEM161B, N4BP2L2, TDRD3, RAD54L, SLC9A9, DLG3, ROPN1L, MPG, SDS, NLRP5, SMC5, COL22A1, F2RL1, DPAGT1, MRPS17, DNMT3L, STIM1, RNF121,
NUDC, DHX30, PHF23, EXOSC10, TRIB2, EIF3B, VPS37C, LYRM2, DNAJB11, RARS2, F13B, NABP2, CRTC2, ACP2, SRPX2, MIOX, REXO2, CDC42EP1, HINFP, RNF2, DCDC2, MYG1, KRAS, ATAD1, SERPINA1,
LMBR1, HINT3, MLF2, ZMAT5, SENP3, DNAAF5, ALG3, LSM14A, ACTG1, ZBTB22, C17orf58, GRHL1, FANCI, SENP6, CRY2, RPE, TBC1D10B, MICAL2, UQCRC2, NCSTN, WAC, RFC3, USP21, ISCA1, PAFAH1B2,
METAP1D, ZFAND6, ALDH18A1, IFIT1B, APIP, MRPS31, NOP16, TRAM1L1, NUDT1, RIPK2, BTN1A1, RNPC3, KAT2A, CBX2, YIPF5, IL1R2, GRAP2, GAMT, EGR4, ASPDH, C19orf47, BROX, PSMD3, ARSK, CYP3A5,
TRIR, ELOVL3, SYTL4, NXNL1, HOMER2, PIGN, PICALM, ZFYVE1, ARHGEF2, ZNF346, SDHA, CNOT1, FUBP1, NSUN4, SKA2, TSSK2, IFT38, DHRS11, GLE1, ARMC7, ARHGAP24, TLR6, MEPCE, PSMD10, USP24,
MIMS2, ALDH6A1, ZNF410, CHAC2, RHOBTB2, TMCC3, TACC3, YJU2, RFC4, C11orf24, RRP7A, ZMYND11, ACCS, MGAT1, PUM3, NDUFB9, RGMB, TAF6L, ARID1B, FAM180A, CD86, UBE4A, EIF3M, NUP88, XXYLT1,
DMBT1, LRRC40, NCKAP1L, CORO1A, LECT2, FOXH1, DERL1, BCAT2, MRPL27, WBP4, SASS6, PRPF19, MAST3, SUGP2, EIF4ENIF1, NAGPA, ARCN1, UBL4B, FAHD1, LTV1, FAM20B, ORC5, TCL1A, RABL2A, NANS,
NAA60, SYPL2, CPT1C, THOC3, B3GALNT1, SPIB, DNAJC4, LRRC18, MYH4, CLCA1, DCAF12, SBNO2, MDFI, CLBA1, STAT6, PNRC1, CXCL17, XPO1, TOMM6, EIF2S1, CNOT4, DOLPP1, SERPINB4, C1orf54, PANK1,
SECISBP2L, TRPT1, TAPBPL, SEC13, ATG10, BCL2L10, NLRX1, TRPS1, RPS21, BACE2, MED29, PGM2, RSBN1, CBR3, ARF6, SRSF6, GP1BA, SCLY, SLFN5, SPCS1, CHSY1, TSLIG3C, OR1B1, SCP2, APPBP2,
RNF8, FAM241B, SAR1A, NIPAL2, CILK1, MYH3, ANPEP, EPN2, ABRAXAS1, SSH3, TBC1D22A, CERS2, ANAPC4, VMAC, NEDD8, FKBP3, HBS1L, SMTNL1, HEATR6, TBCK, GMEB1, TP53RK, AVPI1, CTDSPL2, PKM,
APBB1IP, NEXN, HOOK1, HACL2, SHTN1, BSPRY, UBL7, COMMD3, LZTR1, NPEPPS, BNIP2, PHLDA1, JARID2, AIF1L, BCO1, THOC1, HNRNPDL, FBXO32, SGCE, JADE1, GTF3C5, KIFAP3, PHTF2, CAPG, ERP44,
SPRED1, ARR3, WASHC3, MED7, C10orf53, RNPS1, GATA5, KDM3A, LEFTY1, NDUFAF3, RNF144B, BLK, BCL2L11, MCRIP1, SH3RF2, RPUSD1, MPHOSPH6, AGBL4, EXOC4, MCOLN2, RPS6KB1, KBTBD11, KMT5B, ARHGAP25, MATN4,
NUDT2, OSBPL6, SELENOK, FKBP1A, AMZ2, GTF2H1, HPS1, RANBP9, JAM2, CLPS, CCKBR, C6orf62, PRKCZ, MAU2, BHLHA15, RASSF9, NTMT1, C11orf52, ZBTB2, METAP2, CMKLR2, AP5M1, PPAT, CD40, CSNK1E,
YIPF6, PHKA2, ATP11B, RBBP6, COMMD5, CMTR1, BTG2, SH3BP2, BRMS1L, RSPH4A, ZNF22
